Organism: Canis lupus familiaris
Source: Gene Ontology annotations
Aspect: molecular function
Evidence codes: IEA electronic annotation

Genes annotated directly (2):
- HACD1 (3-hydroxyacyl-CoA dehydratase 1): enables, IEA
- HSD17B4 (hydroxysteroid 17-beta dehydrogenase 4): enables, IEA

Further genes annotated to more specific terms (3):
HACD4 HACD2 HACD3

GO term: (2E)-enoyl-CoA hydratase activity
Catalysis of the reaction: a (3R)-3-hydroxyacyl-CoA = a (2E)-enoyl-CoA + H2O.
Identifier: GO:0080023
Synonyms: (3R)-3-hydroxyacyl-CoA dehydratase activity; 3R-hydroxyacyl-CoA dehydratase activity
Parent terms: is a 3-hydroxyacyl-CoA dehydratase activity
Child terms with annotated genes: very-long-chain (3R)-3-hydroxyacyl-CoA dehydratase activity (4)
